FKBP5
Homo sapiens, Harmonizome dataset Pathway Commons Protein-Protein Interactions

FK506 binding protein 5. The protein encoded by this gene is a member of the immunophilin protein family, which play a role in immunoregulation and basic cellular processes involving protein folding and trafficking. This encoded protein is a cis-trans prolyl isomerase that binds to the immunosuppressants FK506 and rapamycin. It is thought to mediate calcineurin inhibition. It also interacts functionally with mature hetero-oligomeric progesterone receptor complexes along with the 90 kDa heat shock protein and P23 protein. This gene has been found to have multiple polyadenylation sites. Alternative splicing results in multiple transcript variants.[provided by RefSeq, Mar 2009] (NCBI Entrez Gene Database, 2289)

Link: http://www.ncbi.nlm.nih.gov/gene/2289
Set type: interacting protein
Association: protein-protein associations from low-throughput or high-throughput protein-protein interaction data
Measurement: association by data aggregation

Genes (317):
AAR2, ABL2, ACACA, AFF1, AFF3, AFF4, AGO1, AGO2, AHSA1, AIP, AKAP8L, AKT1, ANKMY2, ANKRD28, ANKRD52, APP, AR, ARAF, ATAD3B, AURKB, BAG2, BCLAF1, BIN1, C12orf76, CAB39,
CAB39L, CACYBP, CALD1, CALU, CARM1, CCDC117, CCDC57, CCNT1, CCNT2, CDC37, CDC37L1, CDK1, CDK11A, CDK12, CDK13, CDK15, CDK4, CDK9, CEP97, CETN1, CETN2, CETN3, CHORDC1, CHUK, CLK3,
CLPB, CNOT6, COPA, COXFA4, CSNK1A1, CTCFL, CTNND1, CTSB, CTTN, DET1, DHX57, DICER1, DNAJA1, DNAJA2, DNAJA3, DNAJB1, DNAJB6, DNAJC7, DNM3, DYNC1H1, EFTUD2, EGFR, EGLN1, ERBB2, ESR1,
F7, FAM27E3, FASN, FBH1, FBXL14, FBXO25, FER, FES, FGFR1, FGFR4, FKBP4, FKBP8, FKBPL, FLII, FOXD4L6, GABRB1, GBF1, GIGYF2, GLMN, GPATCH8, GPRASP2, HADHA, HCFC1, HEXIM1, HEXIM2,
HNRNPC, HNRNPM, HSF1, HSF2, HSF4, HSP90AA1, HSP90AB1, HSPA1B, HSPA4, HSPA8, HSPB1, HUWE1, IKBKB, IKBKE, IKBKG, ILK, INPP5K, IPO7, IPO9, IRS4, JUP, KBTBD6, KEAP1, KIF23, KIFBP,
KLHL1, KLHL23, KLHL9, KPNA1, KPNB1, KRR1, KSR2, LARP1, LARP7, LBR, LIMS1, LRPPRC, LRRC1, LRRC40, LRRK1, MAGEA11, MAGED1, MAGED2, MAP3K1, MAP3K7, MCM2, MCM3, MCM4, MCM5, MCM6,
MCM7, MCM8, MCM9, MCMBP, MEPCE, MLLT1, MLLT3, MORF4L2, MOS, MUSK, MYLK2, MYO15A, NHERF2, NISCH, NLRP12, NOD1, NR1H3, NR2C2, NR3C1, NR3C2, NUDC, NUDCD3, NUP85, NUP98, OBI1,
OGA, OGFR, P4HA1, P4HA2, PABPC1, PABPC4, PDCD2, PDRG1, PGR, PHLPP1, PHLPP2, PIK3R1, PIK3R2, PIK3R3, PIWIL1, PIWIL2, PIWIL4, PKN3, PLCE1, PNPLA2, POLR2E, PPID, PPM1G, PPP2R1A, PPP5C,
PPP6R1, PPP6R2, PPP6R3, PRKAA1, PRKAB1, PRKAB2, PRKACA, PRKAG1, PRKAG2, PRMT1, PRPF8, PRR14L, PSME3, PTGES3, PYGL, RABEP1, RADX, RAE1, RAF1, RAG1, RBBP6, RBM15, RCN1, RCN2, REL,
RGS11, RIPK1, RIPK3, RNF41, RPAP3, RPN1, RPS7, RSU1, SACK1H, SCRIB, SESTD1, SF3B3, SHCBP1, SHPRH, SIM2, SKP1, SKP2, SLC39A7, SMARCA4, SMARCC1, SMARCD2, SMYD3, SNRNP200, SNX27, SORT1,
SRRM2, SRSF7, SSBP1, STIP1, STK11, STRADA, STRADB, STUB1, SUGT1, SYNE2, TAB1, TAB2, TAB3, TARBP1, TARS2, TBL1XR1, TEDC1, TESK2, TFIP11, THRAP3, TIMCC, TIMM13, TMOD4, TNPO3, TOMM34,
TP53, TPM3, TRA2A, TRA2B, TRAP1, TRIM56, TTC4, TTC9C, TUBA1A, TUBAL3, TUBB, TUBB2B, TUBB4A, TUBB4B, TUBB6, UBC, UBR5, UNC45A, UPF1, URI1, USP1, USP11, USP12, USP18, USP19,
USP44, USP46, USP49, USP7, USP9X, WDR20, WDR48, WDR6, WSB2, XPO1, YARS2, YWHAB, YWHAE, YWHAG, YWHAH, YWHAQ, YWHAZ
